# Inflammation (MPATH:212)

Organism: Mus musculus
Source: Enrichr library KOMP2 Mouse Phenotypes 2022
Set type: genes associated with a phenotype
Resource: https://www.mousephenotype.org/

Genes (29):
Adipor2, Aimp1, Aire, Arpc1b, Barx2, Cdh11, Cfh, Chic2, Cmas, Ddx6, Dnmbp, Dok7, Dusp12, Fancd2, Fgf10, Il12rb1, Itch, Lyst, Mcidas, Myd88, Nf1, Nfil3, Pex3, Scarb2, Smurf2,
Sox21, Spns2, Tm9sf3, Tmprss15
